Enterobiasis
Homo sapiens, Harmonizome dataset DISEASES Text-mining Gene-Disease Association Evidence Scores 2025

A parasitic helminthiasis infectious disease that involves infection of the anus by the pinworm Enterobius vermicularis. The major symptom is perianal itching. Infected people experience perianal pruritus and excoriations from scratching. (Human Disease Ontology, DOID_7457)

Set type: disease
Association: gene-disease associations from automated text-mining of biomedical literature
Measurement: association by text-mining

Genes (20):
- CSNK1A1 (casein kinase 1 alpha 1)
- DACH2 (dachshund family transcription factor 2)
- OCM (oncomodulin)
- IL4 (interleukin 4)
- CTSF (cathepsin F)
- IL5 (interleukin 5)
- AXIN1 (axin 1)
- CRP (C-reactive protein)
- CTNNB1 (catenin beta 1)
- RADIL (Rap associating with DIL domain)
- PORCN (porcupine O-acyltransferase)
- XIAP (X-linked inhibitor of apoptosis)
- RAB4A-AS1 (RAB4A antisense RNA 1)
- IL10 (interleukin 10)
- TNIK (TRAF2 and NCK interacting kinase)
- APC (APC regulator of Wnt signaling pathway)
- STON1 (stonin 1)
- ETV6 (ETS variant transcription factor 6)
- AXIN2 (axin 2)
- SGSM1 (small G protein signaling modulator 1)
